TIMM9 (Homo sapiens): relations recorded in MSigDB transcription factor motif sets

TIMM9 has its expression controlled by ARNT; ESRRA; FOXC1; FOXO4; MAX; MYC; MYCN; NR6A1; PAX2; PAX4; RORA; SF1.